Organism: Homo sapiens
Source: HumanCyc, ConsensusPathDB

Genes (38):
ATP5F1A ADSL ATP5ME ATP6V0A1 DMAC2L ATP5F1D ATP6V0D1 ADSS1 ATP5PB AK7 ATP6V1F ATP5F1C AK1 AK2 AK3 ATP5MF AK8 MT-ATP8 ATP6V1B2 ATP6V1D ATP6V1A ATP6V1H ATP5F1E ATP5F1B ATP5F1EP2
ATP5MGL ATP6V0B AK5 ATP6V1E1 ATP6V1C1 ATP6V0C AK4 ATP5PD ATP6V0E1 MT-ATP6 ATP6V1G1 ATP5MG ADSS2

Pathway: adenosine ribonucleotides de novo biosynthesis
